Disease: osteogenesis imperfecta type 17
Species: Danio rerio
Database: Alliance of Genome Resources disease annotations
Description: An osteogenesis imperfecta that has material basis in mutation in the SPARC gene on chromosome 5q33.
Identifier: DOID:0110338
Synonyms: OI17; osteogenesis imperfecta type XVII; SPARC-related condition
Parent terms: is a autosomal recessive disease; is a osteogenesis imperfecta
Evidence codes: IEA electronic annotation

Associated genes (1):
- sparc (secreted protein, acidic, cysteine-rich (osteonectin)): implicated via orthology, IEA based on SPARC (Hsa)
